Organism: Homo sapiens
Source: MSigDB 2026.2.Hs, Human Phenotype Ontology

Members (10):
SLC2A3, INPP4A, SCN4A, RNU2-2, ZNF699, CACNA1A, PLA2G6, DNM1, HTT, MAN2B2

Gene set: HP_CHOKING_EPISODES
Choking episodes. Incidents in which a piece of food or other objects get stuck in the upper airway and provoke coughing, gagging, inability to talk, and difficulty breathing. [https://orcid.org/0000-0002-0736-9199]
Exact source: HP:0030842
